Phenotype: Radial artery aplasia
Species: Homo sapiens
Database: Human Phenotype Ontology gene annotations
Description: Congenital absence of the radial artery.
Identifier: HP:0020118
Parent terms: is a Abnormal radial artery morphology

Genes with this phenotype in their diseases (26):
- ADA2 (adenosine deaminase 2): Diamond-Blackfan anemia (ORPHA:124, occasional)
- GATA1 (GATA binding protein 1): Diamond-Blackfan anemia (ORPHA:124, occasional)
- HEATR3 (HEAT repeat containing 3): Diamond-Blackfan anemia (ORPHA:124, occasional)
- RPL11 (ribosomal protein L11): Diamond-Blackfan anemia (ORPHA:124, occasional)
- RPL15 (ribosomal protein L15): Diamond-Blackfan anemia (ORPHA:124, occasional)
- RPL18 (ribosomal protein L18): Diamond-Blackfan anemia (ORPHA:124, occasional)
- RPL26 (ribosomal protein L26): Diamond-Blackfan anemia (ORPHA:124, occasional)
- RPL27 (ribosomal protein L27): Diamond-Blackfan anemia (ORPHA:124, occasional)
- RPL31 (ribosomal protein L31): Diamond-Blackfan anemia (ORPHA:124, occasional)
- RPL35 (ribosomal protein L35): Diamond-Blackfan anemia (ORPHA:124, occasional)
- RPL35A (ribosomal protein L35a): Diamond-Blackfan anemia (ORPHA:124, occasional)
- RPL5 (ribosomal protein L5): Diamond-Blackfan anemia (ORPHA:124, occasional)
- RPL8 (ribosomal protein L8): Diamond-Blackfan anemia (ORPHA:124, occasional)
- RPL9 (ribosomal protein L9): Diamond-Blackfan anemia (ORPHA:124, occasional)
- RPS10 (ribosomal protein S10): Diamond-Blackfan anemia (ORPHA:124, occasional)
- RPS15A (ribosomal protein S15a): Diamond-Blackfan anemia (ORPHA:124, occasional)
- RPS17 (ribosomal protein S17): Diamond-Blackfan anemia (ORPHA:124, occasional)
- RPS19 (ribosomal protein S19): Diamond-Blackfan anemia (ORPHA:124, occasional)
- RPS20 (ribosomal protein S20): Diamond-Blackfan anemia (ORPHA:124, occasional)
- RPS24 (ribosomal protein S24): Diamond-Blackfan anemia (ORPHA:124, occasional)
- RPS26 (ribosomal protein S26): Diamond-Blackfan anemia (ORPHA:124, occasional)
- RPS27 (ribosomal protein S27): Diamond-Blackfan anemia (ORPHA:124, occasional)
- RPS28 (ribosomal protein S28): Diamond-Blackfan anemia (ORPHA:124, occasional)
- RPS29 (ribosomal protein S29): Diamond-Blackfan anemia (ORPHA:124, occasional)
- RPS7 (ribosomal protein S7): Diamond-Blackfan anemia (ORPHA:124, occasional)
- TSR2 (TSR2 ribosome maturation factor): Diamond-Blackfan anemia (ORPHA:124, occasional)
